Myeloid cell, Skin, Melanoma
Homo sapiens, CellMarker 2.0

Cell Ontology: CL:0000763
Papers: Transcriptional Basis of Mouse and Human Dendritic Cell Heterogeneity. Cell 2019 (PMID 31668803)
Tissue: Skin
Condition: Melanoma

Marker genes (7):
- TBX21 (T-box transcription factor 21): experiment (PMID 31668803)
- AREG (amphiregulin): experiment (PMID 31668803)
- CD1C (CD1c molecule): experiment (PMID 31668803)
- PSAP (prosaposin): experiment (PMID 31668803)
- ITGAX (integrin subunit alpha X): experiment (PMID 31668803)
- NR4A2 (nuclear receptor subfamily 4 group A member 2): experiment (PMID 31668803)
- CLEC10A (C-type lectin domain containing 10A): experiment (PMID 31668803)
